Organism: Homo sapiens
Source: TargetScan Human 7.2
Method: predicted from conserved seed matches in 3' UTRs; 8mer sites are usually the strongest, then 7mer-m8 and 7mer-A1

Predicted targets whose best site is 7mer-a1 (39):
PTRH2, DIP2A, RELCH, DYNLL2, AFF4, TPRA1, PSME1, CNTN4, HIPK3, IGF2, MAPK10, ANKRD28, CDH6, PRPF19, PSMA5, LRRC4C, FOXP2, MSH6, EIF4E, HNRNPDL, POU3F3, ANTXR2, TMED7, ETFBKMT, CCDC171,
TPR, ZBTB21, NUP98, NSUN4, AP5M1, KLHL14, ITPK1, CRAMP1, MAPK6, FOXN3, FCHSD2, LRATD2, NAP1L5, HIVEP2

Predicted targets whose best site is 7mer-m8 (141):
- AC129492.6
- ACADSB (acyl-CoA dehydrogenase short/branched chain)
- AGFG1 (ArfGAP with FG repeats 1)
- ANKRD52 (ankyrin repeat domain 52)
- ANPEP (alanyl aminopeptidase, membrane)
- AP2B1 (adaptor related protein complex 2 subunit beta 1)
- AP3M1 (adaptor related protein complex 3 subunit mu 1)
- ARID2 (AT-rich interaction domain 2)
- ARL3 (ARF like GTPase 3)
- ATXN1L (ataxin 1 like)
- B3GNT4 (UDP-GlcNAc:betaGal beta-1,3-N-acetylglucosaminyltransferase 4)
- BCL11B (BCL11 transcription factor B)
- BCL2 (BCL2 apoptosis regulator)
- BCL2L11 (BCL2 like 11)
- BNC2 (basonuclin zinc finger protein 2)
- C2orf68 (chromosome 2 open reading frame 68)
- CBX5 (chromobox 5)
- CIP2A (cellular inhibitor of PP2A)
- CIRBP (cold inducible RNA binding protein)
- CRTC3 (CREB regulated transcription coactivator 3)
- DDIAS (DNA damage induced apoptosis suppressor)
- DDX6 (DEAD-box helicase 6)
- DENND2B (DENN domain containing 2B)
- DGCR6L (DiGeorge syndrome critical region gene 6 like)
- DNAJC5 (DnaJ heat shock protein family (Hsp40) member C5)
- DPP10 (dipeptidyl peptidase like 10)
- DSE (dermatan sulfate epimerase)
- DUSP3 (dual specificity phosphatase 3)
- EIF4B (eukaryotic translation initiation factor 4B)
- ELMOD3 (ELMO domain containing 3)
- EMSY (EMSY transcriptional repressor, BRCA2 interacting)
- ENSG00000258311
- FAM120A (family with sequence similarity 120 member A)
- FECH (ferrochelatase)
- FRAT1 (FRAT regulator of Wnt signaling pathway 1)
- FRRS1L (ferric chelate reductase 1 like)
- GATA6 (GATA binding protein 6)
- GDNF (glial cell derived neurotrophic factor)
- GPHN (gephyrin)
- GPR61 (G protein-coupled receptor 61)
- GRIA2 (glutamate ionotropic receptor AMPA type subunit 2)
- GRM5 (glutamate metabotropic receptor 5)
- GSTCD (glutathione S-transferase C-terminal domain containing)
- GZF1 (GDNF inducible zinc finger protein 1)
- HACD2 (3-hydroxyacyl-CoA dehydratase 2)
- HECW2 (HECT, C2 and WW domain containing E3 ubiquitin protein ligase 2)
- HIC2 (HIC ZBTB transcriptional repressor 2)
- HIPK2 (homeodomain interacting protein kinase 2)
- HLA-DOA (major histocompatibility complex, class II, DO alpha)
- HSPBAP1 (HSPB1 associated protein 1)
- IGF2BP1 (insulin like growth factor 2 mRNA binding protein 1)
- IL23R (interleukin 23 receptor)
- ITGB3BP (integrin subunit beta 3 binding protein)
- JAKMIP2 (janus kinase and microtubule interacting protein 2)
- JMJD8 (jumonji domain containing 8)
- KANSL1 (KAT8 regulatory NSL complex subunit 1)
- KIF1B (kinesin family member 1B)
- KMO (kynurenine 3-monooxygenase)
- KPNA6 (karyopherin subunit alpha 6)
- LHX9 (LIM homeobox 9)
- LIX1L (limb and CNS expressed 1 like)
- LRATD1 (LRAT domain containing 1)
- M6PR (mannose-6-phosphate receptor, cation dependent)
- MAN2A1 (mannosidase alpha class 2A member 1)
- MAP3K9 (mitogen-activated protein kinase kinase kinase 9)
- MAPK1 (mitogen-activated protein kinase 1)
- MARCHF2 (membrane associated ring-CH-type finger 2)
- MEGF8 (multiple EGF like domains 8)
- MOSPD1 (motile sperm domain containing 1)
- MSI2 (musashi RNA binding protein 2)
- MSRB3 (methionine sulfoxide reductase B3)
- NAA40 (N-alpha-acetyltransferase 40, NatD catalytic subunit)
- NCK2 (NCK adaptor protein 2)
- NCKAP1 (NCK associated protein 1)
- NKD1 (NKD inhibitor of Wnt signaling pathway 1)
- NNAT (neuronatin)
- NRP2 (neuropilin 2)
- OTUD7B (OTU deubiquitinase 7B)
- PAK3 (p21 (RAC1) activated kinase 3)
- PAN3 (poly(A) specific ribonuclease subunit PAN3)
- PBX1 (PBX homeobox 1)
- PCDH19 (protocadherin 19)
- PCP4L1 (Purkinje cell protein 4 like 1)
- PIWIL2 (piwi like RNA-mediated gene silencing 2)
- PLCXD3 (phosphatidylinositol specific phospholipase C X domain containing 3)
- POLR3G (RNA polymerase III subunit G)
- POU4F2 (POU class 4 homeobox 2)
- PPEF1 (protein phosphatase with EF-hand domain 1)
- PPTC7 (protein phosphatase targeting COQ7)
- PRKAG1 (protein kinase AMP-activated non-catalytic subunit gamma 1)
- PTPN14 (protein tyrosine phosphatase non-receptor type 14)
- RAB8A (RAB8A, member RAS oncogene family)
- RBM20 (RNA binding motif protein 20)
- RBM33 (RNA binding motif protein 33)
- RGS7BP (regulator of G protein signaling 7 binding protein)
- RORB (RAR related orphan receptor B)
- RTL5 (retrotransposon Gag like 5)
- RUNX1T1 (RUNX1 partner transcriptional co-repressor 1)
- SATB1 (SATB homeobox 1)
- SBK1 (SH3 domain binding kinase 1)
- SHANK2 (SH3 and multiple ankyrin repeat domains 2)
- SHE (Src homology 2 domain containing E)
- SLC14A2 (solute carrier family 14 member 2)
- SLC7A6OS (solute carrier family 7 member 6 opposite strand)
- SMC2 (structural maintenance of chromosomes 2)
- SMYD4 (SET and MYND domain containing 4)
- SNX11 (sorting nexin 11)
- SP1 (Sp1 transcription factor)
- SPG11 (SPG11 vesicle trafficking associated, spatacsin)
- SPPL2A (signal peptide peptidase like 2A)
- SPRED3 (sprouty related EVH1 domain containing 3)
- SRCAP (Snf2 related CREBBP activator protein)
- STRN3 (striatin 3)
- STX16 (syntaxin 16)
- SUPT3H (SPT3 homolog, SAGA and STAGA complex component)
- SYNGAP1 (synaptic Ras GTPase activating protein 1)
- SYT2 (synaptotagmin 2)
- TCAF1 (TRPM8 channel associated factor 1)
- TGFBR2 (transforming growth factor beta receptor 2)
- TIMM22 (translocase of inner mitochondrial membrane 22)
- TLR3 (toll like receptor 3)
- TMED10 (transmembrane p24 trafficking protein 10)
- TMEM248 (transmembrane protein 248)
- TMEM26 (transmembrane protein 26)
- TMEM87A (transmembrane protein 87A)
- TNIK (TRAF2 and NCK interacting kinase)
- TPM3 (tropomyosin 3)
- TRIM71 (tripartite motif containing 71)
- TRPS1 (transcriptional repressor GATA binding 1)
- UBE2R2 (ubiquitin conjugating enzyme E2 R2)
- UGGT1 (UDP-glucose glycoprotein glucosyltransferase 1)
- UNC45B (unc-45 myosin chaperone B)
- UQCR10 (ubiquinol-cytochrome c reductase, complex III subunit X)
- UTP25 (UTP25 small subunit processome component)
- UVRAG (UV radiation resistance associated)
- VEGFA (vascular endothelial growth factor A)
- VPS35 (VPS35 retromer complex component)
- WNT2B (Wnt family member 2B)
- XKR4 (XK related 4)
- ZFHX3 (zinc finger homeobox 3)
- ZXDB (zinc finger X-linked duplicated B)

Predicted targets whose best site is 8mer (46):
- ACACB (acetyl-CoA carboxylase beta)
- ALG6 (ALG6 alpha-1,3-glucosyltransferase)
- ANKH (ANKH inorganic pyrophosphate transport regulator)
- ARSJ (arylsulfatase family member J)
- BCL2L2 (BCL2 like 2)
- BMP2 (bone morphogenetic protein 2)
- CCNT2 (cyclin T2)
- CD180 (CD180 molecule)
- CDK19 (cyclin dependent kinase 19)
- CISD2 (CDGSH iron sulfur domain 2)
- COLEC10 (collectin subfamily member 10)
- CSNK1D (casein kinase 1 delta)
- CTDNEP1 (CTD nuclear envelope phosphatase 1)
- EIF5A2 (eukaryotic translation initiation factor 5A2)
- ERCC6L (ERCC excision repair 6 like DNA helicase)
- GABRQ (gamma-aminobutyric acid type A receptor subunit theta)
- HDAC2 (histone deacetylase 2)
- HIBCH (3-hydroxyisobutyryl-CoA hydrolase)
- HOXD11 (homeobox D11)
- KDM2A (lysine demethylase 2A)
- KLHL21 (kelch like family member 21)
- LCOR (ligand dependent nuclear receptor corepressor)
- LMBRD2 (LMBR1 domain containing 2)
- MAP2 (microtubule associated protein 2)
- MGA (MAX dimerization protein MGA)
- MLLT3 (MLLT3 super elongation complex subunit)
- MTDH (metadherin)
- NNMT (nicotinamide N-methyltransferase)
- NT5DC1 (5'-nucleotidase domain containing 1)
- NTNG1 (netrin G1)
- OIP5 (Opa interacting protein 5)
- ONECUT1 (one cut homeobox 1)
- PANK1 (pantothenate kinase 1)
- PAPPA2 (pappalysin 2)
- POLH (DNA polymerase eta)
- PPARGC1A (PPARG coactivator 1 alpha)
- PSMB5 (proteasome 20S subunit beta 5)
- PURB (purine rich element binding protein B)
- RNF141 (ring finger protein 141)
- SEMA3A (semaphorin 3A)
- SLC44A1 (solute carrier family 44 member 1)
- SP9 (Sp9 transcription factor)
- SUSD1 (sushi domain containing 1)
- UBXN10 (UBX domain protein 10)
- UBXN7 (UBX domain protein 7)
- ZDHHC5 (zDHHC palmitoyltransferase 5)

microRNA family: miR-383-5p.2
